# GO0072341 modified amino acid binding

Organism: Rattus norvegicus
Source: miEAA, miRWalk GO mature

microRNAs (2):
rno-miR-25-3p, rno-miR-92b-3p
